cytoplasmic vesicle
Mus musculus, Gene Ontology annotations

A vesicle found in the cytoplasm of a cell.

Identifier: GO:0031410
Parent terms: is a intracellular vesicle; part of cytoplasm
Child terms with annotated genes: GARP complex (5); endosome (1085); Golgi-associated vesicle (100); transport vesicle (472); coated vesicle (262); endocytic vesicle (260); cytoplasmic vesicle membrane (1050); chitosome (23); pigment granule (111); cytoplasmic vesicle lumen (26); synaptic vesicle protein transport vesicle (1); sperm cytoplasmic droplet (4); mitochondrion-derived vesicle (4); secretory vesicle (834); endosomal intralumenal vesicle (8); granular vesicle (2)
Aspect: cellular component
Further genes annotated only to more specific terms: 1929
Evidence codes: EXP inferred from experiment; IBA biological aspect of ancestor; IDA direct assay; IEA electronic annotation; IMP mutant phenotype; IPI physical interaction; ISO sequence orthology; ISS sequence or structural similarity; TAS traceable author statement

Genes annotated directly (159):
- Atp7a: located in, IDA (part of CNS neuron (sensu Vertebrata); part of hippocampus) PMID:15634787; IDA (part of CNS neuron (sensu Vertebrata); part of hippocampus) PMID:17003121
- Mib1: located in, IDA PMID:16000382
- Sla2: located in, IDA PMID:12024036; IEA
- Rab34: located in, IDA (part of macrophage) PMID:23197834
- Mpdz: located in, IDA PMID:17397395
- Cadps2: located in, IDA (part of purkinje fiber) PMID:14715936; IDA (part of adrenal medulla chromaffin cell; part of adrenal gland) PMID:15932944
- Cst7: located in, IMP PMID:15212960; IEA; ISO
- Lrba: located in, IDA PMID:11254716
- Rab7: located in, EXP PMID:23179371; IEA
- Itga5: located in, IDA PMID:12189152
- Has2: part of, IDA PMID:24057227
- Stx2: located in, IDA PMID:18321981
- Slc30a8: located in, IDA PMID:19095428
- Bace1: located in, IDA (part of neuron; part of sciatic nerve) PMID:11740561
- Htr2a: located in, EXP PMID:11960784; IEA; ISO
- Ccdc198: located in, IEA | part of, IDA PMID:37248239
- Prf1: located in, IDA (part of natural killer cell; part of uterus) PMID:11856751
- Becn1: located in, IDA PMID:12372286
- Kcna1: located in, EXP PMID:12611922; IEA; ISO
- Stom: located in, EXP PMID:10383825; IEA
- Htt: is active in, IBA | located in, IDA PMID:15242649; IEA
- Mpeg1: located in, IDA PMID:26402460; ISO
- Ehd3: located in, EXP PMID:12121420; EXP PMID:24373286; IEA
- Slc17a5: located in, IDA (part of neuron) PMID:15006695
- Dvl1: located in, IDA PMID:11113207; IEA; ISO
- Snap23: located in, IDA PMID:18505797
- Spag6l: located in, IDA (part of spermatocyte) PMID:31146259
- Nrsn1: located in, IDA (part of CNS neuron (sensu Vertebrata); part of cerebral cortex) PMID:16527258; IDA (part of CNS neuron (sensu Vertebrata); part of amygdala) PMID:16527258; IDA (part of CNS neuron (sensu Vertebrata); part of hippocampus) PMID:16527258; IDA (part of CNS neuron (sensu Vertebrata); part of cerebellum Purkinje cell layer) PMID:16527258; 2 more
- Notch1: located in, IDA PMID:24667410
- Gbp3: is active in, IBA | located in, IDA PMID:18025219
- Als2cl: is active in, IBA | located in, IDA PMID:15388334
- Fchsd1: located in, EXP PMID:26567222; IEA
- Traf3ip2: is active in, IPI with Elavl1 PMID:29563620
- Atp7b: colocalizes with, IEA; ISO
- Numb: is active in, IBA | located in, IDA (part of hematopoietic cell) PMID:22174158
- Eea1: located in, IDA PMID:23553667
- Klc1: located in, IDA (part of neuron; part of sciatic nerve) PMID:11740561; ISS; IEA; ISO
- N4bp3: is active in, IBA | located in, IDA PMID:11717310; ISS; IEA; ISO
- Vamp2: located in, IDA PMID:18505797
- Cby2: located in, IDA PMID:12204287
- Has3 (hyaluronan synthase 3): located in, EXP PMID:16014622; IEA
- Slc39a4 (solute carrier family 39 (zinc transporter), member 4): located in, IDA PMID:14612438; IEA; ISO
- Ntf3 (neurotrophin 3): located in, IDA (part of Purkinje cell) PMID:14715936
- Clta: located in, IDA PMID:20730103
- Myo1d: located in, ISS (part of intestinal villus); ISO
- Dst: located in, ISO PMID:14581450
- Uqcc1: located in, IDA PMID:11118897; IEA
- Trpm7: located in, IDA PMID:28696294
- Spred1: colocalizes with, IEA; ISO
- Dnm1: located in, EXP PMID:19781630; IEA
- Amot: is active in, IBA | located in, IDA PMID:17397395
- Hps4: is active in, IBA | located in, IDA PMID:11836498
- Amotl1: is active in, IBA | located in, IDA PMID:17397395
- Gbp6: is active in, IBA | located in, IDA PMID:18025219; IDA PMID:21551061; IEA
- Dll1: located in, IDA PMID:16000382
- Dysf: is active in, IBA | located in, IDA PMID:12736685
- Fndc3a: located in, IDA (part of spermatid; part of testis) PMID:16904100
- Gpnmb: located in, IDA PMID:12638126
- Tesk1: colocalizes with, IEA | located in, ISO
- Gbp5 (guanylate binding protein 5): is active in, IBA | located in, IDA PMID:18025219
- Ankfy1: located in, EXP PMID:15328530; IEA
- Hax1: located in, EXP PMID:10760273; EXP PMID:16814492; IEA; ISO
- Spred2: located in, IDA PMID:15580519
- Flrt1 (fibronectin leucine rich transmembrane protein 1): located in, IDA PMID:20421966
- Cd93: located in, IDA PMID:11465094; IEA
- Rab22a (RAB22A, member RAS oncogene family): located in, EXP PMID:27718357; IEA; ISO
- Anp32e: located in, IDA (part of Purkinje cell; part of cerebellum Purkinje cell layer) PMID:11430900
- Prss12: located in, IDA PMID:17223089
- Vamp3: located in, IDA PMID:18505797
- Gbp7: is active in, IBA | located in, IDA PMID:18025219; IDA PMID:21551061; IDA PMID:31689351; IDA PMID:31964735
- Flot2: is active in, IBA | located in, IDA (part of skeletal muscle myoblast) PMID:25105415; IEA; ISO
- Wdr72: located in, EXP PMID:25008349; IEA
- Gbp2b: is active in, IBA; ISO | located in, IDA PMID:18025219; IDA PMID:21551061
- Cav1: is active in, IBA | located in, IEA; ISO; ISO PMID:22792322
- Mlc1: is active in, IBA | located in, ISO; IEA
- Gbp10: located in, IDA PMID:21551061
- Kcnk1: located in, EXP PMID:16025300; EXP PMID:24368895; IEA; ISO
- Elavl1: is active in, IPI with Traf3ip2 PMID:29563620
- Atp2c2: located in, IDA PMID:23840669
- Chil3: located in, IDA PMID:11733538
- Spata1: located in, IDA PMID:31816150
- Pikfyve: located in, IDA PMID:11112776; IEA
- Lrrk2: located in, IDA PMID:17120249; IEA; ISO
- Scn8a: located in, EXP PMID:19136557; IEA; ISO
- Rab13: located in, TAS PMID:11025210; ISS; IEA; ISO
- Abcg4: located in, IDA PMID:17916878
- Cav2: is active in, IBA | located in, IEA; ISO PMID:22792322
- Stoml1: located in, IDA PMID:24247984; IEA
- Bicd2: located in, IDA PMID:12447383
- App: located in, IDA (part of neuron; part of sciatic nerve) PMID:11740561; IDA (part of neuron; part of sciatic nerve) PMID:15745965; ISS; IEA; 1 more
- Myo1c (myosin IC): located in, EXP PMID:22918957; IEA; ISO
- Rac1: is active in, IBA | located in, IDA PMID:12783890; IDA (part of early embryonic cell (metazoa); part of 2-cell stage embryo) PMID:14516655; IDA (part of early embryonic cell (metazoa); part of 4-8 cell stage embryo) PMID:14516655; IDA (part of early embryonic cell (metazoa); part of embryo) PMID:14516655; 1 more
- Cadps: located in, IDA (part of adrenal medulla chromaffin cell; part of adrenal gland) PMID:15820695
- Slc9a6: located in, IDA PMID:23303939
- Itsn1: located in, EXP PMID:16914641; EXP PMID:23633571; IEA
- Sh3tc2: located in, IDA PMID:23553667
- Snx18: is active in, IBA | located in, ISO
- Rab11b: located in, ISS; IEA; ISO; ISO PMID:12051767
- Emp2: colocalizes with, IDA PMID:12189152
- Adamts1: located in, IDA PMID:12907688
- Rusc2: is active in, IBA | located in, ISO
- Tfrc: located in, IEA; ISO PMID:15229288
- Il15ra: located in, IDA PMID:20374432; IEA
- Ap2a2: located in, IDA (part of hematopoietic cell) PMID:22174158
- Ankrd27: located in, EXP PMID:19403694; IEA
- Ifitm3 (interferon induced transmembrane protein 3): located in, IDA PMID:15184081
- Flacc1: located in, IDA PMID:21402173
- Wls: located in, IDA PMID:19841259; IEA; ISO
- Cxxc4: located in, IDA PMID:11113207; ISO
- Arrdc4: located in, EXP PMID:19605364; IEA; ISO
- Ehd1: located in, EXP PMID:24373286; IEA
- Tex101: located in, EXP PMID:21724266; EXP PMID:27005865; IEA
- Prom2: located in, ISO; ISS PMID:12514187
- Hyal3: located in, IDA PMID:18234732; IEA; ISO
- Trpm2: located in, EXP PMID:21753080; IEA; ISO
- Pigt: located in, IDA PMID:16516892
- Ift20: located in, IDA (part of spermatid) PMID:31816150
- Dvl2: located in, EXP PMID:17199046; EXP PMID:21189423; IEA; ISO PMID:23209302
- Snapin: located in, IDA (part of spermatocyte) PMID:31146259; IEA
- Slc27a1: located in, TAS PMID:15464426
- Pdpk1: located in, IDA PMID:12783890
- Rffl: located in, IDA PMID:15229288
- Itgb1: colocalizes with, IDA PMID:12189152
- Aqp2: located in, IDA PMID:18505797
- Cmtm3: located in, ISO | part of, IEA
- Serhl: located in, IDA PMID:11352564
- Psen1 (presenilin 1): located in, EXP PMID:10421573; IDA (part of neuron; part of sciatic nerve) PMID:11740561; IEA
- Nrsn2: located in, IDA (part of CNS neuron (sensu Vertebrata); part of cerebral cortex) PMID:16527258; IDA (part of CNS neuron (sensu Vertebrata); part of amygdala) PMID:16527258; IDA (part of CNS neuron (sensu Vertebrata); part of hippocampus) PMID:16527258; IDA (part of CNS neuron (sensu Vertebrata); part of cerebellum Purkinje cell layer) PMID:16527258; 1 more
- Atp8a1: located in, IDA PMID:20224745; IDA PMID:27287255; IEA
- Enpep: located in, IDA (part of columnar/cuboidal epithelial cell; part of mature renal corpuscle) PMID:16286663
- Hap1: is active in, IBA | located in, IDA PMID:15242649
- Erbb2: located in, IDA PMID:23553667
- Pkn1: located in, IDA PMID:12783890
- Astn2: located in, EXP PMID:20573900; IEA
- Ctsl: located in, IDA (part of trophoblast giant cell; part of trophectoderm) PMID:9310336
- Gbp9: located in, IDA PMID:18025219
- Notch4: located in, IDA PMID:24667410
- Sgk3: located in, IDA PMID:11050396; IEA
- Rusc1: is active in, IBA | located in, IDA PMID:22404429; IEA
- Slc30a7: is active in, IBA | located in, IDA PMID:12446736; IEA
- Mapk8ip3: located in, EXP PMID:11106729; IEA
- Ttc5: located in, IDA PMID:30420355; IEA
- Itch: located in, IDA (part of T cell) PMID:17137798; IEA; ISO
- Ermap: located in, IDA PMID:10721728
- Ngp: located in, IDA (part of neutrophil; part of bone marrow) PMID:8749713
- Abl2: located in, TAS PMID:10995551
- Agfg1: is active in, IBA | located in, IDA (part of spermatid) PMID:11711676; IEA; ISO
- Axin1: located in, IDA PMID:11113207; ISO
- Gbp2: is active in, IBA; ISO | located in, IDA PMID:18025219; IDA PMID:31964735
- Cln3: located in, IDA PMID:17189291
- Kif1b: is active in, IBA | located in, ISS; ISO
- Zp3r: located in, IDA (part of spermatid) PMID:31816150
- Senp2: located in, EXP PMID:11489887; IDA PMID:21183956; IEA
- Hps1: located in, ISO PMID:11836498
- Btk: located in, IDA PMID:14657254
- Anxa13: located in, EXP PMID:30610115; IEA
- Fes: colocalizes with, ISS; IEA; ISO | located in, IEA
- Bdnf: located in, IDA (part of Purkinje cell) PMID:14715936; IDA PMID:15242649
- Amotl2: is active in, IBA | located in, IDA PMID:17397395

Genes annotated directly: located in, IEA; ISO (37):
5730455P16Rik, Apoa1, Appl1, Arhgef2, Arrb2, Chmp3, Commd9, Ctsz, Dsc2, Gch1, Gipc1, Hfe, Ier3ip1, Laptm5, Man1a, Man1b1, Mme, Mmp14, Optn, Pdcd6, Prdx5, Psmc5, Rab11a, Rab11fip4, Slc11a2,
Slc39a2, Snx6, Sort1, Taok2, Tepsin, Tfr2, Tgfa, Th, Tm2d3, Trf, Usp14, Vgf

Genes annotated directly: located in, IEA (69):
Dpp7, Pdgfrb, Ptpn23, Ang3, Capg, Gad2, Rab31, Ap2b1, Vps11, Sgsm1, Vma22, Fgfr3, Kdr, Wipf1, Fgfr1, Rhof, Sgsm2, Grp, Fnbp1, Fgfr2, Oprl1, Anxa1, Vamp7, Sec31a, Ggn,
Pcsk4, Resp18, Arcn1, Vps45, Rab23, Coro7, Rab37, Rinl, Zfyve21, Hck, Fam3c, Arl14, Pcsk5, Kcnq1, Arhgap30, Bloc1s6, Rabep1, Tbc1d2b, Serpini1, Sytl2, Chic1, Cope, Uvrag, Acsbg1, Myo1e,
Rab44, Rab17, Stx11, Furin, Esd, Kif21b, Ang4, Rhod, Dbh, Pcsk6, Ang2, Ap1b1, Kif16b, Vipas39, Lnpep, Cimap3, Ggnbp2, Pkd2l1, Prss16

Genes annotated directly: located in, ISS; ISO (5):
- Wasl (WASP like actin nucleation promoting factor)
- Adgrl4 (adhesion G protein-coupled receptor L4)
- Pdpn (podoplanin)
- Marchf2 (membrane associated ring-CH-type finger 2)
- Abca2 (ATP-binding cassette, sub-family A member 2)

Genes annotated directly: located in, ISO (24):
Bicd1 Corin Cxcr4 Dgkd Dnm3 Flrt3 Grm4 Lrp6 Marveld3 Myof Nrbf2 Nsf Pfpl Rab14 Rab6a Rhcg Rnase6 Serpinb3a Serpinb3b Serpinb3c Serpinb3d Slc4a7 Spast Stard4

Genes annotated directly: located in, ISO; IEA (9):
Spg11, Napa, Myo6, Rab8a, Arrdc2, Arrdc1, Rp2, Adgrf5, Agtr1a

Genes annotated directly: located in, ISS; IEA; ISO (48):
Abca4, Add2, Ankrd9, Aoah, Appl2, Arfgef2, Atm, Azin2, C5ar1, Caly, Ccdc88a, Commd1, Dmtn, Ebp, Ecpas, Folr1, Gabarap, Grip1, Hcrt, Ift74, Ist1, Jmy, Lgals8, Mall, Map1lc3b,
Myoc, Nkd2, Nostrin, Pde6d, Pgap3, Phlda1, Pi4k2a, Rab11fip1, Rab25, Rab5a, Rab6b, Rin3, Sigmar1, Slc30a9, Snx17, Sod1, Tbc1d2, Tbc1d23, Tbc1d7, Tmem35a, Traf7, Vps33a, Wdr11

Genes annotated directly: is active in, IBA | located in, IEA; ISO (6):
Fnbp1l, Flot1, Marveld2, Tmem198, Arrb1, Ocln

Genes annotated directly: is active in, IBA (24):
- Agfg2 (ArfGAP with FG repeats 2)
- Cd164 (CD164 antigen)
- Cd164l2 (CD164 sialomucin-like 2)
- D130043K22Rik (RIKEN cDNA D130043K22 gene)
- Dennd3 (DENN domain containing 3)
- Dennd4a (DENN domain containing 4A)
- Dennd4b (DENN domain containing 4B)
- Dennd4c (DENN domain containing 4C)
- Gbp4 (guanylate binding protein 4)
- Hyal4 (hyaluronoglucosaminidase 4)
- Ocel1 (occludin/ELL domain containing 1)
- Pld1 (phospholipase D1)
- Pld2 (phospholipase D2)
- Rac2 (Rac family small GTPase 2)
- Rac3 (Rac family small GTPase 3)
- Rhobtb1 (Rho-related BTB domain containing 1)
- Rhobtb2 (Rho-related BTB domain containing 2)
- Rhog (ras homolog family member G)
- Rnf157 (ring finger protein 157)
- Slc30a5 (solute carrier family 30 (zinc transporter), member 5)
- Stxbp4 (syntaxin binding protein 4)
- Tbc1d21 (TBC1 domain family, member 21)
- Tmem123 (transmembrane protein 123)
- Trak1 (trafficking protein, kinesin binding 1)

Genes annotated directly: located in, ISS; IEA (5):
- Cep290 (centrosomal protein 290)
- Gabrb2 (gamma-aminobutyric acid type A receptor subunit beta 2)
- Commd7 (COMM domain containing 7)
- Socs1 (suppressor of cytokine signaling 1)
- Ocrl (OCRL, inositol polyphosphate-5-phosphatase)

Genes annotated directly: is active in, IBA | located in, ISS; IEA; ISO (7):
- AU040320 (expressed sequence AU040320)
- Fam91a1 (family with sequence similarity 91, member A1)
- Hyal1 (hyaluronoglucosaminidase 1)
- Hyal2 (hyaluronoglucosaminidase 2)
- Snx33 (sorting nexin 33)
- Snx9 (sorting nexin 9)
- Usp6nl (USP6 N-terminal like)
